# Autolysosome (GO:0044754)

Organism: Homo sapiens
Source: Enrichr library GO Cellular Component 2026
Set type: genes annotated to a Gene Ontology cellular component
Resource: http://www.geneontology.org/

Genes (13):
- FTL (ferritin light chain)
- FTH1 (ferritin heavy chain 1)
- PLEKHM1 (pleckstrin homology and RUN domain containing M1)
- MAP1LC3A (microtubule associated protein 1 light chain 3 alpha)
- LAMP2 (lysosome associated membrane protein 2)
- SQSTM1 (sequestosome 1)
- RAB30 (RAB30, member RAS oncogene family)
- PIK3C3 (phosphatidylinositol 3-kinase catalytic subunit type 3)
- NCOA4 (nuclear receptor coactivator 4)
- RAB39A (RAB39A, member RAS oncogene family)
- CLN3 (CLN3 lysosomal/endosomal transmembrane protein, battenin)
- LRRK2 (leucine rich repeat kinase 2)
- STX17 (syntaxin 17)
